Gene list: Mu homology domain
Species: Homo sapiens
Database: Harmonizome dataset InterPro Predicted Protein Domain Annotations
Link: https://www.ebi.ac.uk/interpro/entry/IPR028565
Set type: protein domain
Association: protein-protein domain associations by sequence similarity to domain signatures
Measurement: association by computational motif search

Genes (13):
SGIP1, AP5M1, STON1, AP1M2, ARCN1, AP2M1, AP3M1, AP1M1, STON2, FCHO1, AP4M1, AP3M2, FCHO2
